Fatty acid-binding protein 4 (FABP4)
Therapeutic Target Database, patented-recorded target

Gene: FABP4
Synonyms: Fatty acid-binding protein, adipocyte; Adipocyte-type fatty acid-binding protein; Adipocyte lipid-binding protein; Adipocyte fatty-acid-binding protein; Adipocyte fatty binding protein; ALBP; AFABP; A-FABP
Class: Fatty acid binding protein
Function: Binds both long chain fatty acids and retinoic acid. Delivers long-chain fatty acids and retinoic acid to their cognate receptors in the nucleus. Lipid transport protein in adipocytes.

Drugs by highest clinical status
Patented: PMID27109571-Compound-11 (inhibitor); PMID27109571-Compound-9 (inhibitor); PMID27109571-Compound-8 (inhibitor); PMID27109571-Compound-10 (inhibitor); PMID27109571-Compound-7 (inhibitor); PMID27109571-Compound-27 (inhibitor); PMID27109571-Compound-31 (inhibitor); PMID27109571-Compound-16 (inhibitor); PMID27109571-Compound-14 (inhibitor); PMID27109571-Compound-25 (inhibitor); PMID27109571-Compound-30 (inhibitor); PMID27109571-Compound-29 (inhibitor); PMID27109571-Compound-18 (inhibitor); PMID27109571-Compound-28 (inhibitor); PMID27109571-Compound-20 (inhibitor); PMID27109571-Compound-17 (inhibitor); PMID27109571-Compound-22 (inhibitor); PMID27109571-Compound-15 (inhibitor); PMID27109571-Compound-12 (inhibitor); PMID27109571-Compound-26 (inhibitor); PMID27109571-Compound-13 (inhibitor); PMID27109571-Compound-23 (inhibitor); PMID27109571-Compound-19 (inhibitor); PMID27109571-Compound-24 (inhibitor); PMID27109571-Compound-21 (inhibitor)
Investigative: 2-(4-Methyl-indole-1-sulfonyl)-benzoic acid (inhibitor); LINOLEIC ACID (inhibitor); 2-(6-Methoxy-indole-1-sulfonyl)-benzoic acid (inhibitor); 3-Carbazol-9-yl-propionic acid (inhibitor); 2-(5-Bromo-indole-1-sulfonyl)-benzoic acid (inhibitor); 2-(4-Fluoro-indole-1-sulfonyl)-benzoic acid (inhibitor); 2-(3-Methyl-indole-1-sulfonyl)-benzoic acid (inhibitor); 1-benzyl-2,3-dimethyl-1H-indole-7-carboxylic acid (inhibitor); 5-Carbazol-9-yl-pentanoic acid (inhibitor); 4-Carbazol-9-yl-butyric acid (inhibitor); 2-(2,3-bis(2-chlorobenzyloxy)phenyl)acetic acid (inhibitor); OLEIC ACID (inhibitor); 2-(Carbazole-9-sulfonyl)-benzoic acid (inhibitor); BMS-480404 (inhibitor); Hexadecanoic acid (inhibitor)
